# SFMBT1

Organism: Homo sapiens
Source: miEAA, miRTarBase mature

microRNAs (3):
- hsa-let-7b-5p
- hsa-miR-26a-5p
- hsa-miR-26b-5p
